Organism: Homo sapiens
Source: Enrichr library Rummagene transcription factors
Set type: gene sets mined from supplementary tables of open-access papers
Resource: https://rummagene.com/

Genes (52):
C5AR1, CANT1, CAPZA2, CBL, CDC42SE1, CFLAR, CPEB2, CREB5, CREBRF, CUX1, DCP2, DENND5A, DIP2B, DPP7, DYSF, FHIP2A, GLT1D1, GMIP, GNB2, GPSM3, IL17RA, INPP5A, IQGAP1, IQSEC1, IRAG2,
ITGAM, KCNJ2, KDM6B, LAT2, LYST, MAP2K4, MAP3K11, MAP3K2, MAP3K5, MCL1, MED13L, MEFV, MSL1, MTF1, MXD1, MYD88, MYO1F, MYO9B, NADK, NIN, NLRC4, NPRL2, PDPK1, PDPK2P, PDZD8,
PHF2, PHF20L1

Set: PMC9510835-Table 4.docx-1-PHF21A PHF21A
Study: PMC9510835
